resistance to chemicals: decreased (benzoquinone)
Candida albicans SC5314, Candida Genome Database phenotype annotations

Parent terms: is a resistance to chemicals: decreased

Genes whose perturbation gives this phenotype (1):
- PST3 (flavodoxin-like fold family protein): null, homozygous diploid, classical genetics PMID:26325183
